# extrinsic component of endoplasmic reticulum membrane

Organism: Xenopus laevis
Source: Gene Ontology annotations
Aspect: cellular component
Evidence codes: ISS sequence or structural similarity

The component of the endoplasmic reticulum membrane consisting of gene products and protein complexes that are loosely bound to one of its surfaces, but not integrated into the hydrophobic region.

Genes annotated directly (2):
- emc2.L (ER membrane protein complex subunit 2 L homeolog): located in, ISS
- emc2.S (ER membrane protein complex subunit 2 S homeolog): located in, ISS

Identifier: GO:0042406
Synonyms: extrinsic to ER membrane
Parent terms: is a extrinsic component of organelle membrane; part of endoplasmic reticulum membrane
